Organism: Drosophila melanogaster
Source: FlyBase gene groups

Cytosolic aspartic acid-gtc transfer rnas (TRNA-C-ASP-GTC) (14):
tRNA:Asp-GTC-2-1 tRNA:Asp-GTC-1-12 tRNA:Asp-GTC-1-3 tRNA:Asp-GTC-1-4 tRNA:Asp-GTC-1-2 tRNA:Asp-GTC-1-11 tRNA:Asp-GTC-1-10 tRNA:Asp-GTC-3-1 tRNA:Asp-GTC-1-9 tRNA:Asp-GTC-1-7 tRNA:Asp-GTC-1-5 tRNA:Asp-GTC-1-8 tRNA:Asp-GTC-1-1 tRNA:Asp-GTC-1-6

Gene group: Cytosolic aspartic acid transfer rnas (TRNA-C-ASP)
Identifier: FBgg0000396
Parent terms: subgroup of Cytosolic transfer rnas (TRNA-C)
Child terms with annotated genes: Cytosolic aspartic acid-gtc transfer rnas (TRNA-C-ASP-GTC) (14)
